Lethal arteriopathy syndrome due to fibulin-4 deficiency
Homo sapiens, Orphanet rare diseases and associated genes

A rare, genetic, vascular disorder characterized by severe aneurysmal dilatation, elongation, and tortuosity of the thoracic aorta, its branches and pulmonary arteries with stenosis at various typical locations, typically resulting in infantile demise. Variable associated features may include cutis laxa, long philtrum with thin vermillion border, hypertelorism, sagging cheeks, arachnodactyly, joint laxity and pectus deformities.

Identifier: ORPHA:314718
Parent terms: is a Cutis laxa; is a Rare genetic vascular disease

Associated genes (1):
- EFEMP2 (EGF-like fibulin extracellular matrix protein 2): disease-causing germline mutation(s), PMID:22943132
